Organism: Homo sapiens
Source: Gene Ontology annotations
Aspect: biological process
Evidence codes: IDA direct assay; TAS traceable author statement

Genes annotated directly (2):
- IL6R (interleukin 6 receptor): involved in, TAS PMID:12832423
- IL6 (interleukin 6): involved in, TAS PMID:12832423; IDA PMID:2444978

GO term: hepatic immune response
An immune response taking place in the liver.
Identifier: GO:0002384
Parent terms: is a organ or tissue specific immune response
